negative regulation of immune response
Homo sapiens, Harmonizome dataset GO Biological Process Annotations 2015

Any process that stops, prevents, or reduces the frequency, rate or extent of the immune response, the immunological reaction of an organism to an immunogenic stimulus. (Gene Ontology, GO_0050777)

Link: http://amigo.geneontology.org/amigo/term/GO:0050777
Set type: biological process

Genes (101):
- A2M (alpha-2-macroglobulin)
- ABR (ABR activator of RhoGEF and GTPase)
- ACOD1 (aconitate decarboxylase 1)
- ADAR (adenosine deaminase RNA specific)
- ADCYAP1 (adenylate cyclase activating polypeptide 1)
- ALOX15 (arachidonate 15-lipoxygenase)
- AMBP (alpha-1-microglobulin/bikunin precursor)
- ANGPT1 (angiopoietin 1)
- APOA1 (apolipoprotein A1)
- APOA2 (apolipoprotein A2)
- ARRB2 (arrestin beta 2)
- BCL6 (BCL6 transcription repressor)
- BCR (BCR activator of RhoGEF and GTPase)
- BST2 (bone marrow stromal cell antigen 2)
- C4BPA (complement component 4 binding protein alpha)
- C4BPB (complement component 4 binding protein beta)
- CACTIN (cactin, spliceosome C complex subunit)
- CCR2 (C-C motif chemokine receptor 2)
- CD300A (CD300a molecule)
- CD46 (CD46 molecule)
- CD55 (CD55 molecule (Cromer blood group))
- CD59 (CD59 molecule (CD59 blood group))
- COL3A1 (collagen type III alpha 1 chain)
- CR1 (complement C3b/C4b receptor 1 (Knops blood group))
- CTLA4 (cytotoxic T-lymphocyte associated protein 4)
- DHX58 (DExH-box helicase 58)
- DUSP10 (dual specificity phosphatase 10)
- FCRLB (Fc receptor like B)
- FER (FER tyrosine kinase)
- FOXF1 (forkhead box F1)
- FOXJ1 (forkhead box J1)
- FOXP3 (forkhead box P3)
- GPX1 (glutathione peroxidase 1)
- GPX2 (glutathione peroxidase 2)
- HLA-E (major histocompatibility complex, class I, E)
- HLA-G (major histocompatibility complex, class I, G)
- HLX (H2.0 like homeobox)
- HMOX1 (heme oxygenase 1)
- IFI16 (interferon gamma inducible protein 16)
- IFNA2 (interferon alpha 2)
- IFNB1 (interferon beta 1)
- IFNL1 (interferon lambda 1)
- IL10 (interleukin 10)
- IL12B (interleukin 12B)
- IL20RB (interleukin 20 receptor subunit beta)
- IL27RA (interleukin 27 receptor subunit alpha)
- IL2RA (interleukin 2 receptor subunit alpha)
- IL33 (interleukin 33)
- IL33R (interleukin 33 receptor)
- IL4 (interleukin 4)
- IL4R (interleukin 4 receptor)
- IL7R (interleukin 7 receptor)
- INS (insulin)
- IRAK3 (interleukin 1 receptor associated kinase 3)
- JAK3 (Janus kinase 3)
- LGALS3 (galectin 3)
- LILRB1 (leukocyte immunoglobulin like receptor B1)
- LYN (LYN proto-oncogene, Src family tyrosine kinase)
- MICA (MHC class I polypeptide-related sequence A)
- MUL1 (mitochondrial E3 ubiquitin protein ligase 1)
- NDFIP1 (Nedd4 family interacting protein 1)
- NLRC5 (NLR family CARD domain containing 5)
- NLRP6 (NLR family pyrin domain containing 6)
- NLRX1 (NLR family member X1)
- NOD2 (nucleotide binding oligomerization domain containing 2)
- NR1H2 (nuclear receptor subfamily 1 group H member 2)
- NR1H3 (nuclear receptor subfamily 1 group H member 3)
- OLFM4 (olfactomedin 4)
- PGLYRP1 (peptidoglycan recognition protein 1)
- PGLYRP2 (peptidoglycan recognition protein 2)
- PGLYRP3 (peptidoglycan recognition protein 3)
- PGLYRP4 (peptidoglycan recognition protein 4)
- PPARG (peroxisome proliferator activated receptor gamma)
- PPP3CB (protein phosphatase 3 catalytic subunit beta)
- PSMB4 (proteasome 20S subunit beta 4)
- PTPN2 (protein tyrosine phosphatase non-receptor type 2)
- PTPN6 (protein tyrosine phosphatase non-receptor type 6)
- PTPRC (protein tyrosine phosphatase receptor type C)
- RABGEF1 (RAB guanine nucleotide exchange factor 1)
- RC3H1 (ring finger and CCCH-type domains 1)
- RPS19 (ribosomal protein S19)
- SAMSN1 (SAM domain, SH3 domain and nuclear localization signals 1)
- SELENOS (selenoprotein S)
- SERPINB4 (serpin family B member 4)
- SERPINB9 (serpin family B member 9)
- SERPING1 (serpin family G member 1)
- SOCS5 (suppressor of cytokine signaling 5)
- SPINK5 (serine peptidase inhibitor Kazal type 5)
- STAT6 (signal transducer and activator of transcription 6)
- TGFB1 (transforming growth factor beta 1)
- TGFB2 (transforming growth factor beta 2)
- TGFB3 (transforming growth factor beta 3)
- THOC1 (THO complex subunit 1)
- TNF (tumor necrosis factor)
- TNFAIP3 (TNF alpha induced protein 3)
- TNFSF4 (TNF superfamily member 4)
- TRAFD1 (TRAF-type zinc finger domain containing 1)
- TRIM27 (tripartite motif containing 27)
- TYRO3 (TYRO3 protein tyrosine kinase)
- VSIR (V-set immunoregulatory receptor)
- XCL1 (X-C motif chemokine ligand 1)
